microRNA set: TRNT1
Species: Homo sapiens
Database: miEAA, miRTarBase mature

microRNAs (8):
hsa-let-7b-5p, hsa-miR-148b-5p, hsa-miR-203a-3p, hsa-miR-3168, hsa-miR-4635, hsa-miR-526b-5p, hsa-miR-5584-3p, hsa-miR-6874-3p
